cellular response to chemical stress
Drosophila melanogaster, Gene Ontology annotations

Any process that results in a change in state or activity of a cell (in terms of movement, secretion, enzyme production, gene expression, etc.) as a result of a chemical stimulus indicating the organism is under stress.

Identifier: GO:0062197
Parent terms: is a cellular response to stress; is a cellular response to chemical stimulus
Child terms with annotated genes: cellular response to oxidative stress (38); cellular response to osmotic stress (4)
Aspect: biological process
Evidence codes: IDA direct assay

Genes annotated directly (1):
- Rbfox1 (RNA-binding Fox protein 1): involved in, IDA PMID:29358748

Further genes annotated to more specific terms (42):
Atf-2, Atg1, Atg18b, Atg9, bsk, Ccs, CG30487, CG5056, Chchd2, dj-1beta, foxo, fray, GLaz, Gpxl, Grx1, Grx1t, Gtpx, Idh, Lon, Mekk1, MsrA, MTF-1, Ogg1, p38a, p38b,
Prx1, Prx2, Prx5, puc, rl, Rsod, sesB, Sirup, Sod1, Sod2, Sod3, Srx, Thor, TotA, TotX, TotZ, Wnk
